Set: PMC1839882__F9
Species: Homo sapiens
Database: Harmonizome dataset PFOCR Pathway Figure Associations 2023
Description: Schematic illustration of the principal signaling pathways that are affected by sodium arsenite (As) treatment (Pathway Figure Optical Character Recognition, )
Study: PMC1839882
Link: https://pfocr.wikipathways.org/figures/PMC1839882__F9.html
Set type: pathway

Genes (7):
- ATF2 (activating transcription factor 2)
- BRAF (B-Raf proto-oncogene, serine/threonine kinase)
- EGFR (epidermal growth factor receptor)
- FAS (Fas cell surface death receptor)
- JAK2 (Janus kinase 2)
- STAT3 (signal transducer and activator of transcription 3)
- XIAP (X-linked inhibitor of apoptosis)
